# Parkinson's disease 20

Organism: Rattus norvegicus
Source: Rat Genome Database disease ontology annotations
Evidence codes: ISO sequence orthology; ISS sequence or structural similarity

An early-onset Parkinson disease that has material basis in homozygous mutation in the SYNJ1 gene on chromosome 21q22.

Genes annotated directly (3):
- Synj1 (synaptojanin 1): ISO from OMIM; ISO from ClinVar PMID:16199547; ISS from MouseDO
- Polg (DNA polymerase gamma, catalytic subunit): ISO from ClinVar PMID:18414213
- Spg11 (SPG11 vesicle trafficking associated, spatacsin): ISO from ClinVar PMID:19105190

Identifier: DOID:0060898
Synonyms: early-onset Parkinson's disease 20; early-onset Parkinson disease 20; PARK20
Parent terms: is a autosomal recessive disease; is a early-onset Parkinson's disease
